increased nuclear protein level during cellular response to hydrogen peroxide
Schizosaccharomyces pombe, PomBase single-locus phenotype annotations

A cell phenotype observed in vegetative growth phase of the life cycle, in which the amount of protein measured in the cell nucleus is higher than normal during a cellular response to hydrogen peroxide. Total protein or a specific protein may be affected.

Identifier: FYPO:0001228
Synonyms: increased nuclear protein level during cellular response to H2O2; increased nuclear protein level during cellular response to hydrogen peroxide during vegetative growth; nuclear accumulation of protein during cellular response to hydrogen peroxide
Parent terms: is a increased nuclear protein level during vegetative growth; is a increased protein level during cellular response to hydrogen peroxide

Genes whose perturbation gives this phenotype (2):
- trx1 (thioredoxin Trx1): trx1delta (deletion, Western blot assay) PMID:22245228
- wis1 (mitogen-activated protein kinase kinase Wis1): wis1+ (wild_type, Overexpression, microscopy) PMID:9585505
